GO term: positive regulation of vascular permeability
Species: Macaca mulatta
Database: Gene Ontology annotations
Description: Any process that increases the extent to which blood vessels can be pervaded by fluid.
Identifier: GO:0043117
Synonyms: up regulation of vascular permeability; up-regulation of vascular permeability; upregulation of vascular permeability
Parent terms: is a regulation of vascular permeability
Child terms with annotated genes: positive regulation of transport across blood-brain barrier (1); positive regulation of blood-brain barrier permeability (5)
Aspect: biological process
Evidence codes: IEA electronic annotation; ISS sequence or structural similarity

Genes annotated directly (1):
- PDE2A3: involved in, ISS

Genes annotated directly: involved in, IEA (5):
- BMP6 (bone morphogenetic protein 6)
- PDE3A (phosphodiesterase 3A)
- TGFB1 (transforming growth factor beta 1)
- TRPV4 (transient receptor potential cation channel subfamily V member 4)
- VEGFA (vascular endothelial growth factor A)

Further genes annotated to more specific terms (6):
ANGPT1, APOE, OCLN, TJP1, TJP2, TJP3
